# Somatotropin deficiency

Organism: Homo sapiens
Source: DisGeNET, all sources
Class: Disease or Syndrome

Score 0.3 or more (2):
GH1 GHRHR

Score 0.1 to 0.3 (75):
GHR SOX3 LEPR POMC BTK FOS GHSR GNAS IGF2 STAT5B HESX1 CAV1 CDKN1C EIF2S3 FLNB GLI2 GLI3 IGF1 SNHG14 KMT2A NDN NFKB2 PCSK1 PDE4D PITX2
POLE POU3F4 PPARG PRKAR1A SHH SNRPN TBCE TBX2 MKRN3 ALMS1 LHX3 SMC1A TP63 STX16 HERC2 SLC7A7 PREPL SEMA3E WASHC5 ARNT2 MKRN3-AS1 AGPAT2 PNPLA6 POLR3A KATNIP
NPAP1 SIN3A BSCL2 GMNN MAGEL2 RBM28 RFWD3 FANCI SLC29A3 RNPC3 CHD7 IARS2 THOC2 SRD5A3 DCAF17 TMEM67 MARS2 ADAT3 PWAR1 VPS13B H19 CAVIN1 SNORD115-1 PWRN1 SNORD116-1

Score below 0.1, mostly text-mined (77):
- GHRH (growth hormone releasing hormone)
- IGFBP3 (insulin like growth factor binding protein 3)
- LEP (leptin)
- IGHD (immunoglobulin heavy constant delta)
- ADIPOQ (adiponectin, C1Q and collagen domain containing)
- RETN (resistin)
- CRP (C-reactive protein)
- CYP19A1 (cytochrome P450 family 19 subfamily A member 1)
- NR3C1 (nuclear receptor subfamily 3 group C member 1)
- HTC2 (hypertrichosis 2 (generalized, congenital))
- POU1F1 (POU class 1 homeobox 1)
- PTPN1 (protein tyrosine phosphatase non-receptor type 1)
- SDS (serine dehydratase)
- BMP2 (bone morphogenetic protein 2)
- CD34 (CD34 molecule)
- CGA (glycoprotein hormones, alpha polypeptide)
- CGB3 (chorionic gonadotropin subunit beta 3)
- CLCN5 (Cl-/H+ antiporter 5)
- CLCNKB (chloride voltage-gated channel Kb)
- CYP3A4 (cytochrome P450 family 3 subfamily A member 4)
- CELSR2 (cadherin EGF LAG seven-pass G-type receptor 2)
- ESR1 (estrogen receptor 1)
- GCG (glucagon)
- GCH1 (GTP cyclohydrolase 1)
- GRB10 (growth factor receptor bound protein 10)
- HLCS (holocarboxylase synthetase)
- HPT (hypoparathyroidism)
- IFNA1 (interferon alpha 1)
- IFNA13 (interferon alpha 13)
- IL1A (interleukin 1 alpha)
- INPPL1 (inositol polyphosphate phosphatase like 1)
- JAK2 (Janus kinase 2)
- KCNQ1 (potassium voltage-gated channel subfamily Q member 1)
- KRAS (KRas proto-oncogene, GTPase)
- LMNA (lamin A/C)
- LPL (lipoprotein lipase)
- MBP (myelin basic protein)
- MYOD1 (myogenic differentiation 1)
- OTX2 (orthodenticle homeobox 2)
- PIK3CA (phosphatidylinositol-4,5-bisphosphate 3-kinase catalytic subunit alpha)
- PPP1CB (protein phosphatase 1 catalytic subunit beta)
- PRL (prolactin)
- PROP1 (PROP paired-like homeobox 1)
- PTH (parathyroid hormone)
- BRD2 (bromodomain containing 2)
- ROM1 (retinal outer segment membrane protein 1)
- SHOX (SHOX homeobox)
- SLC12A1 (solute carrier family 12 member 1)
- SLC20A1 (solute carrier family 20 member 1)
- SOD1 (superoxide dismutase 1)
- SOS1 (SOS Ras/Rac guanine nucleotide exchange factor 1)
- SOS2 (SOS Ras/Rho guanine nucleotide exchange factor 2)
- STAT5A (signal transducer and activator of transcription 5A)
- TBX3 (T-box transcription factor 3)
- UROD (uroporphyrinogen decarboxylase)
- VDR (vitamin D receptor)
- KMT2D (lysine methyltransferase 2D)
- SOCS2 (suppressor of cytokine signaling 2)
- AIP (AHR interacting HSP90 co-chaperone)
- CUL7 (cullin 7)
- KIAA0753 (KIAA0753)
- AKT3 (AKT serine/threonine kinase 3)
- OBSL1 (obscurin like cytoskeletal adaptor 1)
- IFT172 (intraflagellar transport 172)
- GAL (galanin and GMAP prepropeptide)
- HGH1 (HGH1 cochaperone)
- CYCS (cytochrome c, somatic)
- XYLT1 (xylosyltransferase 1)
- FSD1 (fibronectin type III and SPRY domain containing 1)
- AMN (amnion associated transmembrane protein)
- GPR101 (G protein-coupled receptor 101)
- FSD1L (fibronectin type III and SPRY domain containing 1 like)
- CCDC8 (coiled-coil domain containing 8 subunit of 3M complex)
- LHX4 (LIM homeobox 4)
- CGB5 (chorionic gonadotropin subunit beta 5)
- CGB8 (chorionic gonadotropin subunit beta 8)
- PROKR2 (prokineticin receptor 2)

UMLS: C0271561
